# GOBP_T_CELL_ANTIGEN_PROCESSING_AND_PRESENTATION

Organism: Mus musculus
Source: MSigDB 2026.2.Mm, GO biological process

T cell antigen processing and presentation

Members (6):
Rftn1 Treml4 Trex1 Icam1 Kdm5d Was

Exact source: GO:0002457
